Organism: Homo sapiens
Source: Harmonizome dataset GAD Gene-Disease Associations
Set type: disease
Association: gene-disease associations curated from genetic association studies
Measurement: genetic association by data aggregation from genome-wide association and other genetic association studies

Genes (9):
- CFI (complement factor I)
- ARMS2 (age-related maculopathy susceptibility 2)
- CFH (complement factor H)
- HTRA1 (HtrA serine peptidase 1)
- LIPC (lipase C, hepatic type)
- C2 (complement C2)
- TIMP3 (TIMP metallopeptidase inhibitor 3)
- CFB (complement factor B)
- C3 (complement C3)

Gene set: choroidal neovascularization; geographic atrophy
disease cluster belonging to disease group vision (Genetic Association Database)
